Organism: Mus musculus
Source: Gene Ontology annotations
Aspect: biological process
Evidence codes: IMP mutant phenotype

Genes annotated directly (2):
- Nppc (natriuretic peptide type C): involved in, IMP PMID:22696190
- Npr2 (natriuretic peptide receptor 2): involved in, IMP PMID:22696190

GO term: cumulus cell differentiation
The process in which a subpopulation of granulosa cells surrounding the oocyte acquires the specialized features of an ovarian cumulus cell.
Identifier: GO:0001549
Synonyms: ovarian cumulus cell differentiation
Parent terms: is a developmental process involved in reproduction; is a granulosa cell differentiation; part of antral ovarian follicle growth; part of fused antrum stage
